Transcription factor: ZNF436 (zinc finger protein 436)
Species: Homo sapiens
Database: ChEA3 tissue library, endocrine glands
Content: genes co-expressed with the factor in samples of this tissue

Co-expressed genes (300):
HSDL2, MAP10, ASS1, PKN2, PRRT4, SLC44A4, NXPH4, CFD, HMGCS2, SRMS, RETSAT, DSG1, LRRC31, GLP1R, ENTPD5, RP11-81M19.3, TOB2, SH3GL2, CRY2, MOGAT2, RP11-342M1.7, SLC38A4, KLHL26, FNDC3B, HPDL,
ROPN1B, SYT7, MTUS2, CRTAC1, ZNF136, EML4, RHOB, H1-2, WFDC5, RYK, CES2, CERT1, TXNIP, RPRD1B, DYRK1A, GSTM3, RBM33, ZCCHC2, SCAF8, DIO1, SLC5A8, ZNF772, HR, ZNF649, TRIM29,
TRRAP, SEMA3E, FNDC3A, ICE1, OR7E121P, GJB6, AKAP9, KDM2A, FHIP2A, ZNF782, SLC39A14, SLFN11, F5, ZNF14, MAP3K4, CDK14, MARCHF7, UBE3A, ACKR3, DMTF1, CELF1, SDCBP2, WDR48, KMT2C, XK,
TRIM51BP, HBP1, ARRDC3, BRAF, PIK3R4, ZKSCAN8, KCNK7, RELCH, PPIP5K1, PPP4R3A, OGT, ARHGAP5, REV3L, BRPF1, ZNF644, SMCHD1, RIF1, ZNF441, MYCL, ESYT2, TTI1, CHD8, ZHX1, ZNF460, UBE2H,
ZNF17, GREB1L, RP1-172H20.4, DENND4C, EEF2, ARHGEF10L, CRK, OR7E91P, AC009237.11, AHR, MON2, OTOS, TLDC2, RPN1, PCED1CP, ELF2, H2AC6, ARRDC4, RRN3, MTR, UBE4A, UHRF2, SH3RF1, ZNF407, DUX4L50,
CLDN8, CPD, SOS2, MAGT1, ARHGAP42, ZNF12, DHRS11, ZNF433, ZBTB33, SORD, MTMR3, AHCYL2, NR1H3, ZNF627, CLN5, MAGI3, CAPN7, DPYD, ANKRD36C, ZNF44, SYNJ1, TMED10, ACADS, RABGAP1, INF2,
PMS2P3, RP11-656G20.1, MDN1, GPBP1L1, AC024560.3, MPP7, DMXL1, PPP1R12A, ATXN1L, TRIM51EP, DPYSL4, MKLN1, CCNH, JADE3, PSEN1, TBL2, HNRNPLL, ELOCP19, MEF2A, SLC39A11, SPAG9, ALMS1, KLHL11, ZNF700, GABRG1,
MBTD1, CTNNB1, RABGEF1, PDE1B, EPHA5, DUOXA2, HECTD1, TSPAN11, TRAPPC11, NONOP2, LARP4B, PNRC2, LYST, NOTCH2, ZNF132, USP37, SP3, TP53BP1, BIRC6, PCM1, GAPVD1, SOD3, ZNF146, IL13RA1, TMPPE,
REV1, HECTD4, KMT5A, PDIK1L, DEPTOR, MTARC1, NBPF26, NOTCH2NLA, NRBF2P5, ZNF484, FBXO21, RP11-160A9.3, DNAJB9, ZFP28, HIVEP2, CTD-2522E6.4, SMG1, BSG, WSCD2, BICRAL, SETX, RP11-163O19.8, PWWP2A, VEZF1, ZNF224,
TAS2R20, DOP1A, PPP6R3, TMEM14EP, FCRLB, APMAP, PHB1P12, XRCC3, ZNF398, SIK3, PTAR1, TYRO3P, BDKRB2, ZNF214, RUFY3, MDFIC, RP11-1070B7.2, MCL1, RALGAPA1P1, CREBZF, KY, RP11-486B10.4, NFYA, PPP3CC, TOMM70,
LONRF1, KDM6A, URGCP, TFPI, BMF, ID1, AK2, KLHDC10, TMEM123, CDK13, SFT2D2, FERMT2, RRAGD, SLC25A47, PCDH7, ZNF155, TAS2R13, FBXL3, ATOSA, GTF3C1, SPRING1, BTBD1, STON2, TIFA, TASOR2,
ZHX2, TET2, IQGAP1, ZNF592, KDM4C, SF3B1, LIN54, HMCN1, ZNF805, ADD3, PUM2, CHKA, PXMP2, RBM15, NPAT, ERBIN, SLK, ZBTB26, REST, DGKI, SON, GGTLC1, DNAJC1, ANKRD17, FSTL5
